Organism: Homo sapiens
Source: Probes & Drugs

Targets (4):
- FBXO3 (F-box protein 3): biochemical pActivity 4.72
- FFP: biochemical pActivity 4.25
- RORC (RAR related orphan receptor C): biochemical pActivity 4.95
- THRB (thyroid hormone receptor beta): biochemical pActivity 9.0

Compound: clopidogrel
